Organism: Homo sapiens
Source: ChEA3 tissue library, other lower GI
Content: genes co-expressed with the factor in samples of this tissue

Co-expressed genes (300):
DMTF1, ZNF84, ZBTB1, CLK4, WDR35, SMARCAD1, BCLAF1, TIA1, RBM26, SF3B1, THOC1, SFPQ, ZNF655, MTX3, DDX17, EFCAB7, KANSL1L, ZFYVE16, CPSF6, PAN3, ZNF736, SMC6, CEP95, CDH12P2, POLI,
RANBP6, NUFIP2, ZDHHC17, XPO1, TUBE1, TAS2R20, TASOR, ALG10B, MYSM1, MATR3, ZNF107, PTAR1, ZFP28, MARCHF7, TAS2R14, ZNF443, DHX15, ZNF510, TIGD7, SNX14, DPY19L2P1, GNPDA2, YTHDC2, MFN1, ZNF354C,
MBTD1, PCNX4, ZNF146, CHML, SYNCRIP, MSANTD2, TRIM33, ZMYM2, CEP85L, LONRF1, ZNF37BP, ZNF709, ZFP62, N4BP2L2, HP1BP3, IPO11, APPBP2, ZBTB33, NUP58, ZNF24, UBA6, ZNF780B, HAUS6, ZNF441, FUBP1,
PRKD3, ZNF624, TMEM106B, ZNF117, SLC35A5, CBR4, ZNF300, CCNJ, KATNAL1, G3BP1, PCMTD2, RC3H2, KLHL7, CHIC1, GPBP1, RPRD1A, RP11-192M23.1, KLHL9, OXR1, BMI1, CCDC14, CARF, DHX36, ZNF207, SRSF10,
MINDY3, MAP4K3, NR2C1, IFT80, RBAK, MANEA, ZNF75D, ETAA1, HECTD2, GOPC, PDE6C, ZNF25, CMTM6, MAP4K5, LARP4, SS18, ATF2, ATP2C1, DIMT1, TRMT5, WDR36, ZNF680, RFX3, SMAD4, DDX6,
POT1, ZNF33A, PIGN, DZIP3, TRIM23, AKAP11, TOP2B, EPM2AIP1, RPE, IQCB1, MAP3K7, WDR75, ZBTB26, TCF12, C2CD5, RASA1, TENT2, ZNF17, TRAPPC13, CLOCK, SLC25A36, XPO4, GPR180, TMED8, TRAPPC6B,
TTC14, TRMT13, ZBTB11, MFAP3, WDR5B, RUFY2, CHORDC1, ZC3H11A, CGGBP1, DCAF17, ASB4, RNF146, FHIP2A, MIB1, SUV39H2, ALG6, ZNF41, ZNF638, CRYZP1, PLEKHA8, SPIN3, NFYA, GUF1, NKTR, INTS2,
ZBED8, CBFB, G2E3, FBXO11, LTN1, CASD1, PPIP5K2, PAPOLA, ZMYM1, PRKAR1A, ZBED5, RCOR3, AACSP1, USP37, RANBP2, BRAF, RCBTB2, MTCYBP14, NUP54, OGT, MON2, FAM13B, RASA2, ERI1, SPAG9,
RSPRY1, TRNT1, DIS3, VPS54, RNF138, ABCA11P, PCDHB12, PRPF39, ADAM10, ADAM22, ZBTB44, NEDD1, ZBTB41, RP3-382I10.7, UBN2, RUFY3, MOB1B, ICE2, FKTN, ZNF721, TRUB1, ERGIC2, UBE3A, ATR, SENP6,
WDR41, UBA3, UBA5, NUDT13, ZNF770, GYPE, USPL1, SP3, MSL2, CCDC117, FAM76B, DPY19L3, CTC-493P15.2, PURB, BIRC2, FBXO3, ZNF12, CCNC, RB1, KATNBL1, ANGEL2, PCMTD1, BIVM, CANX, LATS1,
GPCPD1, ZNF182, IMPACT, TRPC1, SMARCA5, ZNF254, CDC7, ABCE1, OTUD4, PTBP2, MAP3K2, NFAT5, LZTFL1, GTF2H2C_2, INTS6L, PPM1L, SOCS4, APPL1, ZNF326, SCFD1, HACE1, ATAD1, DDHD2, OSBPL9, BBS10,
MICU3, SLC25A40, ZKSCAN1, DDX5, CNOT6, FAN1, QKI, FMR1, HNRNPU, CCDC82, MIOS, GABPA, OGA, IPO7, ORMDL1, RMP64, SIRT1, FANCM, FGFR1OP2, AGL, FAM120C, TRA2B, NCBP1, NHLRC2, SACM1L

Transcription factor: ZNF248 (zinc finger protein 248)
